Organism: Homo sapiens
Source: GenCC gene-disease validity submissions

Genes (1):
- CUL3 (cullin 3): strong (autosomal dominant, Ambry Genetics); definitive (autosomal dominant, ClinGen) PMID:22266938 PMID:24266877; strong (autosomal dominant, Labcorp Genetics (formerly Invitae)) PMID:22266938 PMID:23689903; supportive (autosomal dominant, Orphanet) PMID:22073419

Disease: pseudohypoaldosteronism type 2E
Identifier: MONDO:0013782
